# Noonan syndrome-like disorder with loose anagen hair

Organism: Rattus norvegicus
Source: Rat Genome Database disease ontology annotations
Evidence codes: ISO sequence orthology

A RASopathy that is characterized by macrocephaly, high forehead, wide-set eyes or hypertelorism, palpebral ptosis, and low-set and posteriorly rotated ears, pluckable, sparse, thin and slow-growing hair, frequent congenital heart defects, darkly pigmented skin with eczema or ichthyosis, short stature and developmental delay.

Genes annotated directly (2):
- Ppp1cb (protein phosphatase 1 catalytic subunit beta): ISO from ClinVar PMID:25741868
- Shoc2 (SHOC2 leucine-rich repeat scaffold protein): ISO from ClinVar PMID:22670144

Identifier: DOID:0080691
Synonyms: Noonan-like syndrome with loose anagen hair
Parent terms: is a RASopathy; is a loose anagen hair syndrome; is a Noonan Like Syndrome
Child terms with annotated genes: Noonan syndrome-like disorder with loose anagen hair 1 (1); Noonan syndrome-like disorder with loose anagen hair 2 (1)
